abnormally necrotic neural plate
Xenopus tropicalis, Xenbase phenotype annotations

An abnormally necrotic neural plate.

Identifier: XPO:0139817

Genes whose perturbation gives this phenotype (1):
- ubn2 (ubinuclein 2): morpholino injection PMID:17112317
